Organism: Homo sapiens
Source: miEAA, miRTarBase mature

microRNAs (8):
- hsa-miR-4795-3p
- hsa-miR-513b-5p
- hsa-miR-361-5p
- hsa-miR-4277
- hsa-miR-3163
- hsa-miR-5094
- hsa-miR-584-3p
- hsa-miR-374a-3p

microRNA set: DTWD1
